Organism: Danio rerio
Source: FishEnrichr library GO Biological Process 2018
Set type: genes annotated to a Gene Ontology biological process

Genes (22):
atp6v0d1 bbs1 bmpr1aa bmpr1ab dnaaf4 foxh1 fto furina gata5 glis2b hspb12 hspb7 megf8 nkd1 nphp3 pitx2 rbp7a setdb2 snx10a spaw ttc8 vangl2

Gene set: left/right pattern formation (GO:0060972)
